Set: 19489030-SuppTable3
Species: Homo sapiens
Database: Harmonizome dataset GeneSigDB Published Gene Signatures
Study: PMID:19489030
Link: http://genesigdb.org/genesigdb/signaturedetail.jsp?signatureId=19489030-SuppTable3
Set type: PubMedID
Association: gene-PubMedID associations by PubMedID of publication reporting gene signature
Measurement: association by data aggregation

Genes (14):
- DSG2 (desmoglein 2)
- KRT15 (keratin 15)
- ITGB6 (integrin subunit beta 6)
- SFN (stratifin)
- PTHLH (parathyroid hormone like hormone)
- KRT6A (keratin 6A)
- S100A2 (S100 calcium binding protein A2)
- CDH1 (cadherin 1)
- S100A14 (S100 calcium binding protein A14)
- CLCA2 (chloride channel accessory 2)
- FGFBP1 (fibroblast growth factor binding protein 1)
- TMEM40 (transmembrane protein 40)
- ESRP1 (epithelial splicing regulatory protein 1)
- AREG (amphiregulin)
